autosomal recessive cutis laxa type IB
Homo sapiens, Rat Genome Database disease ontology annotations

An autosomal recessive cutis laxa type I characterized by disturbed elastic fiber formation resulting in severe systemic connective tissue abnormalities that has material basis in homozygous or compound heterozygous mutation in the EFEMP2 gene on chromosome 11q13.

Identifier: DOID:0070133
Synonyms: ARCL1B; autosomal recessive cutis laxa type 1B
Parent terms: is a autosomal recessive cutis laxa type I
Evidence codes: IAGP association of genotype and phenotype

Genes annotated directly (2):
- EFEMP2 (EGF-like fibulin extracellular matrix protein 2): IAGP from ClinVar; IAGP from OMIM; IAGP from ClinVar PMID:16199547; 11 more
- GBE1 (1,4-alpha-glucan branching enzyme 1): IAGP from ClinVar PMID:25741868
